Compound: SF2523
Species: Homo sapiens
Database: Probes & Drugs

Targets (13):
- BRD2 (bromodomain containing 2): biochemical pActivity 6.42
- MTOR (mechanistic target of rapamycin kinase): biochemical pActivity 6.54
- BRD3 (bromodomain containing 3): biochemical pActivity 6.52
- PIM1 (Pim-1 proto-oncogene, serine/threonine kinase): biochemical pActivity 7.37
- PIK3R1 (phosphoinositide-3-kinase regulatory subunit 1): biochemical pActivity 6.8
- BRD4 (bromodomain containing 4): biochemical pActivity 6.62
- PIK3CD (phosphatidylinositol-4,5-bisphosphate 3-kinase catalytic subunit delta): biochemical pActivity 6.02
- BRDT (bromodomain testis associated): biochemical pActivity 5.91
- PIK3CA (phosphatidylinositol-4,5-bisphosphate 3-kinase catalytic subunit alpha): biochemical pActivity 7.47
- PIK3CB (phosphatidylinositol-4,5-bisphosphate 3-kinase catalytic subunit beta): biochemical pActivity 6.67
- PIK3CG (phosphatidylinositol-4,5-bisphosphate 3-kinase catalytic subunit gamma): biochemical pActivity 6.8
- PRKDC (protein kinase, DNA-activated, catalytic subunit): biochemical pActivity 8.05
- PIK3R2 (phosphoinositide-3-kinase regulatory subunit 2): biochemical pActivity 6.67
